Organism: Xenopus tropicalis
Source: Gene Ontology annotations
Aspect: biological process
Evidence codes: IEA electronic annotation

Genes annotated directly: acts upstream of or within, IEA (10):
- add1 (adducin 1)
- bmp4 (bone morphogenetic protein 4)
- ccn1 (cellular communication network factor 1)
- cd40 (CD40 molecule, TNF receptor superfamily member 5)
- itgb1 (integrin subunit beta 1)
- LOC100487584 (uncharacterized LOC100487584)
- rreb1 (ras responsive element binding protein 1)
- runx1 (RUNX family transcription factor 1)
- runx3 (RUNX family transcription factor 3)
- tnfrsf11a (tumor necrosis factor receptor superfamily member 11a)

Further genes annotated to more specific terms (134):
aamdc aggf1 akirin1 ambra1 amigo1 amigo2 amigo3 aplnr atp11a atp6v1h atraidl bcl6 bmp2 bmp7 bmpr1b bmpr2 brinp1 brinp2 brinp3 ccn1l ccn2 ccn3 ccn4 ccn5 ccn6
chodl clstn1 clstn2 clstn3 cpeb3 crebl2 csf3 ctgfl dab2 dbn1 dbnl dct fgfr1 fmr1 fosl1 foxd3 frx1l fxr1 gata2 gdf10 gdf5 gdpd5 gp5 hmces il34
impact inpp5d irx2 irx3 jag1 kdm1a kdr kdrl klhl25 llph LOC101734770 LOC116409442 LOC116411049 LOC116412398 loxl2 lrrc15 lrrc24 lrrc4b lrrtm1 lrrtm4 metrnl mff mief1 mief2 mtdh
mtor mturn mul1 mydgf myf5 myf6 myod1 myog neurl1 neurl3 notch3 nr2c2 numb numbl obscn olfm1 pacsin1 pgam5 pithd1 plxnb1 plxnb2 plxnb3 plxnc1 plxnd1 ppp2r3c
rapgef3 rbm24 rtn4rl1 rtn4rl2 runx2 sema4d serpinf1 slitrk1 slitrk2 slitrk3 slitrk4 slitrk5 slitrk6 sox6 sox9 srpx2 ss18l1 syap1 syndig1 tek tesc tiam1 tie1 tmem119 tmem64
tnfsf11 tp53bp1 ttn wdfy2 wnt3a yme1l1 zc4h2 zfyve27 znf335

GO term: positive regulation of developmental process
Any process that activates or increases the rate or extent of development, the biological process whose specific outcome is the progression of an organism over time from an initial condition (e.g. a zygote, or a young adult) to a later condition (e.g. a multicellular animal or an aged adult).
Identifier: GO:0051094
Synonyms: up regulation of developmental process; up-regulation of developmental process; upregulation of developmental process
Parent terms: is a positive regulation of biological process; is a regulation of developmental process
Regulates: positively regulates developmental process
Child terms with annotated genes: positive regulation of mitochondrial fusion (1); positive regulation of embryonic development (1); positive regulation of cell differentiation (88); positive regulation of isotype switching (2); positive regulation of muscle organ development (4); positive regulation of developmental growth (5); positive regulation of nervous system development (46); positive regulation of dendritic spine development (6); positive regulation of cartilage development (5); positive regulation of biomineral tissue development (1); positive regulation of mitochondrial fission (6); positive regulation of dendrite development (1); positive regulation of muscle tissue development (4); positive regulation of retina development in camera-type eye (1); positive regulation of vasculature development (10)
